antigen processing and presentation of peptide antigen via MHC class I
Homo sapiens, Harmonizome dataset GO Biological Process Annotations 2023

The process in which an antigen-presenting cell expresses a peptide antigen on its cell surface in association with an MHC class I protein complex. Class I here refers to classical class I molecules. (Gene Ontology, GO_0002474)

Link: http://amigo.geneontology.org/amigo/term/GO_0002474
Set type: biological process
Association: gene-biological process associations from curated gene annotations
Measurement: association by literature curation

Genes (19):
- IFI30 (IFI30 lysosomal thiol reductase)
- TAP1 (transporter 1, ATP binding cassette subfamily B member)
- ABCB9 (ATP binding cassette subfamily B member 9)
- CLEC4A (C-type lectin domain family 4 member A)
- TAPBPL (TAP binding protein like)
- ERAP1 (endoplasmic reticulum aminopeptidase 1)
- SAR1B (secretion associated Ras related GTPase 1B)
- TAPBP (TAP binding protein)
- IDE (insulin degrading enzyme)
- B2M (beta-2-microglobulin)
- PDIA3 (protein disulfide isomerase family A member 3)
- MFSD6 (major facilitator superfamily domain containing 6)
- TAP2 (transporter 2, ATP binding cassette subfamily B member)
- ACE (angiotensin I converting enzyme)
- HLA-A (major histocompatibility complex, class I, A)
- CALR (calreticulin)
- FCER1G (Fc epsilon receptor Ig)
- ERAP2 (endoplasmic reticulum aminopeptidase 2)
- HFE (homeostatic iron regulator)
